Termination of O-glycan biosynthesis
Rattus norvegicus, Reactome, Enrichment Map gene sets

Identifier: 10185829
Note: members projected from human orthologs

Genes (18):
St3gal2 St3gal3 Muc20 Muc15 Muc2 Muc13 Muc6 St6galnac3 St6galnac2 Muc19 Muc4 Muc5ac St6galnac4 St6gal1 Muc5b St3gal4 Muc1 St3gal1
